Organism: Caenorhabditis elegans
Source: Alliance of Genome Resources curated wild-type expression

Genes expressed here (2):
- hlh-1 (Myoblast determination protein 1 homolog): (Nematoda Life Stage, immunohistochemistry) PMID:2175254; (Nematoda Life Stage, RNA in situ) PMID:7607073
- pha-1 (F-box domain-containing protein;FTH domain-containing protein): (Nematoda Life Stage, in situ reporter) PMID:7607088

Structure: Capppaa
Embryonic cell of pedigree Capppaa.
Identifier: WBbt:0006682
Parent terms: is a body wall muscle cell from C lineage; is a embryonic cell; is a DML muscle
